GO term: 9,10 (9', 10')-carotenoid-cleaving dioxygenase activity
Species: Homo sapiens
Database: Gene Ontology annotations
Description: Catalysis of the oxidative cleavage of carotenoids at the (9, 10) and/or (9', 10') double bond.
Identifier: GO:0010437
Parent terms: is a carotenoid dioxygenase activity
Aspect: molecular function
Evidence codes: ISS sequence or structural similarity

Genes annotated directly (1):
- BCO2 (beta-carotene oxygenase 2): enables, ISS
